# DNA double-strand break processing

Organism: Homo sapiens
Source: miEAA, miRPathDB GO Biological process mature

microRNAs (3):
- hsa-miR-99b-3p
- hsa-miR-192-5p
- hsa-miR-215-5p
